# Dovramilast

Organism: Homo sapiens
Source: Probes & Drugs

Targets (4):
- PDE4A (phosphodiesterase 4A): inhibitor; drug target
- PDE4B (phosphodiesterase 4B): inhibitor; drug target
- PDE4C (phosphodiesterase 4C): inhibitor; drug target
- PDE4D (phosphodiesterase 4D): inhibitor; drug target
